Organism: Homo sapiens
Source: Harmonizome dataset GO Biological Process Annotations
Set type: biological process
Association: gene-biological process associations from curated gene annotations
Measurement: association by literature curation

Genes (20):
FGF9, FGFR1, NOTCH1, AKAP6, ERBB4, CDK1, FGF2, MEF2C, BMP10, ADRB1, RBPJ, FGFR2, TBX2, HEY2, TBX20, TBX5, CCNB1, GATA6, GATA4, WNT2

Gene list: positive regulation of cardiac muscle tissue growth
Any process that activates, maintains or increases the frequency, rate or extent of cardiac muscle growth. (Gene Ontology, GO_0055023)
Link: http://amigo.geneontology.org/amigo/term/GO:0055023
